Organism: Homo sapiens
Source: MSigDB 2026.2.Hs, GO biological process

Members (17):
- AMIGO1 (adhesion molecule with Ig like domain 1)
- ARHGAP35 (Rho GTPase activating protein 35)
- CASP3 (caspase 3)
- CDK5R1 (cyclin dependent kinase 5 regulatory subunit 1)
- CNTN4 (contactin 4)
- CRTAC1 (cartilage acidic protein 1)
- EFNA5 (ephrin A5)
- EPHA3 (EPH receptor A3)
- EPHA4 (EPH receptor A4)
- EPHA5 (EPH receptor A5)
- EPHB2 (EPH receptor B2)
- EPHB3 (EPH receptor B3)
- MEGF8 (multiple EGF like domains 8)
- NRCAM (neuronal cell adhesion molecule)
- RTN4 (reticulon 4)
- SEMA5A (semaphorin 5A)
- TNFRSF21 (TNF receptor superfamily member 21)

Set: GOBP_AXONAL_FASCICULATION
axonal fasciculation
Exact source: GO:0007413
